GO term: chloroplast (part 1 of 5)
Species: Arabidopsis thaliana
Database: Gene Ontology annotations
Description: A chlorophyll-containing plastid with thylakoids organized into grana and frets, or stroma thylakoids, and embedded in a stroma.
Identifier: GO:0009507
Parent terms: is a plastid
Child terms with annotated genes: chloroplast thylakoid (535); granum (3); chloroplast starch grain (6); chloroplast stroma (813); chloroplast envelope (719); magnesium chelatase complex (4); chloroplast isoamylase complex (1); TOC-TIC supercomplex I (3)
Aspect: cellular component
Evidence codes: HDA high-throughput direct assay; IBA biological aspect of ancestor; IC inferred by curator; IDA direct assay; IEA electronic annotation; IPI physical interaction; ISM sequence model; ISS sequence or structural similarity; NAS non-traceable author statement; RCA reviewed computational analysis; TAS traceable author statement

Genes annotated directly (1798):
- PAI1 (phosphoribosylanthranilate isomerase 1): located in, IDA PMID:7890741; IEA
- CEST: located in, HDA PMID:18431481; IDA PMID:20876334; ISM
- AT5G17560: is active in, IBA | located in, HDA PMID:18431481; IDA PMID:24203231; HDA PMID:25293756; IEA
- MAP1D: located in, TAS PMID:15681659; HDA PMID:18431481; IEA
- EMB1144: located in, HDA PMID:18431481; IEA; ISM
- AO: is active in, IBA | located in, IDA PMID:16698895; IEA
- MINE1: located in, IDA PMID:11743109; IDA PMID:26500667; IEA
- CYP38: located in, HDA PMID:18431481; HDA PMID:25293756; ISM
- GLU2 (glutamate synthase 2): located in, HDA PMID:18431481; HDA PMID:25293756; IEA; ISM
- P5CS1: located in, IDA PMID:17971042
- AT3G53730: located in, HDA PMID:18431481
- AT5G09820: located in, HDA PMID:18431481; IDA PMID:26432861; ISM
- ATARCA (Transducin/WD40 repeat-like superfamily protein): located in, HDA PMID:18431481
- GPS1: located in, IDA PMID:11069698; IEA; ISM
- PHB3: located in, IDA PMID:29438088
- GAPC2: located in, HDA PMID:18431481
- FtsHi1: is active in, IBA | located in, HDA PMID:18431481; IEA
- rps19: located in, HDA PMID:18431481; IEA; ISM
- AT3G14530: located in, IDA PMID:23729351; IEA; ISM
- AT3G15690: located in, HDA PMID:18431481; ISM
- AT1G33270 (Acyl transferase/acyl hydrolase/lysophospholipase superfamily protein): located in, IDA PMID:37006186; ISM
- WHY3: located in, IDA PMID:15967440; HDA PMID:18431481; IEA; ISM
- TL29: located in, HDA PMID:18431481; HDA PMID:25293756; ISM
- AT1G52510: located in, HDA PMID:18431481; ISM
- PPOX: located in, HDA PMID:18431481; IDA PMID:21051239; IDA PMID:24599492; IEA; 1 more
- SAMTL (mitochondrial substrate carrier family protein): located in, IDA PMID:21365755; IDA PMID:22062157
- AT1G12800: located in, HDA PMID:18431481; IDA PMID:26031782; ISM
- P5CS2: located in, IDA PMID:17971042
- AT3G51870: located in, HDA PMID:18431481; ISM
- RIBA3: located in, HDA PMID:18431481; IEA; ISM
- ARC5: located in, IDA PMID:20179140
- AT1G34380: located in, IDA PMID:40324391
- ANNAT1 (annexin 1): located in, HDA PMID:18431481
- TPP2: located in, HDA PMID:18431481; HDA PMID:25293756
- AT3G10130 (SOUL heme-binding family protein): located in, HDA PMID:18431481; ISM
- FRO7: located in, IDA PMID:18647837
- AT4G16360: is active in, IBA | located in, IDA PMID:30003611; IEA
- SEX4: is active in, IBA | located in, IDA PMID:16623901; IDA PMID:16772378; HDA PMID:18431481; IEA; 1 more
- SIGA: is active in, IBA | located in, IDA PMID:10555304; IDA PMID:9405719; IEA; ISM
- LSU3: located in, IDA PMID:36769138
- AT3G47850: located in, HDA PMID:18431481
- FAR1: located in, HDA PMID:18431481; ISM
- AT4G39970: located in, HDA PMID:18431481; HDA PMID:25293756; IEA; ISM
- MGP1: located in, HDA PMID:18431481; ISM
- SIB1: located in, IDA PMID:11943170; IEA
- AT5G55220 (trigger factor type chaperone family protein): located in, HDA PMID:18431481; HDA PMID:25293756; IEA; ISM
- AT1G56180: located in, IDA PMID:26702056; ISM
- LACS9: located in, IDA PMID:12177483; HDA PMID:18431481; ISM
- AT3G25680: located in, HDA PMID:18431481; ISM
- AT5G51110 (Transcriptional coactivator/pterin dehydratase): located in, HDA PMID:18431481; IDA PMID:25616872; IEA; ISM
- MTO2: located in, HDA PMID:18431481; HDA PMID:25293756; IEA; ISM
- IMPL1: located in, HDA PMID:18431481; HDA PMID:25293756; ISM
- AT1G67280: located in, HDA PMID:18431481; HDA PMID:25293756; ISM
- AT2G27710: located in, HDA PMID:18431481
- AT5G66120: located in, HDA PMID:18431481; HDA PMID:25293756; IEA; ISM
- AT5G10160: located in, HDA PMID:18431481; ISM
- AT1G35290 (Thioesterase superfamily protein): is active in, IBA | located in, IDA PMID:24214063; IEA
- IPP1: located in, HDA PMID:18431481; HDA PMID:25293756; IEA; ISM
- AT1G20810: located in, HDA PMID:18431481; HDA PMID:25293756; ISM
- Pnsl5: located in, HDA PMID:18431481; HDA PMID:25293756; ISM
- AT3G45930: located in, HDA PMID:18431481
- YLMG1-1: located in, HDA PMID:18431481; ISM
- rpl36: located in, HDA PMID:18431481; IEA; ISM
- Lhca6: located in, HDA PMID:18431481; ISM
- NS2: located in, IDA PMID:10824085
- TROL: is active in, IBA | located in, HDA PMID:18431481; ISM
- rps7: located in, HDA PMID:18431481; IEA; ISM
- IRX3: located in, HDA PMID:18431481
- COR15A: located in, HDA PMID:18431481; HDA PMID:25005920; ISM
- PSAT: located in, HDA PMID:18431481; HDA PMID:25293756; IDA PMID:9881164; IEA; 1 more
- AT1G01080: located in, HDA PMID:18431481; IEA; ISM
- AT1G07660 (Histone superfamily protein): located in, HDA PMID:18431481
- CRR1: located in, HDA PMID:18431481; ISM
- FED A: located in, HDA PMID:18431481; HDA PMID:25293756; IEA; ISM
- CPSRP54: located in, HDA PMID:18431481; ISM
- AT1G80030: located in, HDA PMID:18431481; IDA PMID:23894646; ISM
- AT5G66550: located in, HDA PMID:18431481
- ftsh7: located in, IDA PMID:14630971; IEA; ISM
- PORB: located in, HDA PMID:18431481; NAS PMID:8624514; ISM
- AT3G08640: is active in, IBA | located in, HDA PMID:18431481; IDA PMID:23596191; ISM
- NUDT20: located in, HDA PMID:18431481; HDA PMID:25293756; IEA; ISM
- AT1G72640: located in, HDA PMID:18431481; ISM
- AT1G11520: located in, HDA PMID:18431481
- PCB2: is active in, IBA | located in, IDA PMID:15695432; HDA PMID:18431481; IEA
- AT3G06530: located in, HDA PMID:18431481
- RPS9 (ribosomal protein S9): located in, HDA PMID:18431481; IEA; ISM
- MEE40 (Pentatricopeptide repeat (PPR) superfamily protein): is active in, IBA | located in, HDA PMID:18431481; IEA; ISM
- CYSC1: located in, HDA PMID:18431481; ISM
- SS2: located in, HDA PMID:18431481; ISM; IEA
- AT5G55210: located in, IDA PMID:32528495
- AT3G47070: located in, HDA PMID:18431481; ISM
- AT4G39040: located in, HDA PMID:18431481
- PRMT4A: located in, HDA PMID:25293756; ISM
- IREG3: located in, IDA PMID:33884692
- MCM4: located in, HDA PMID:25293756
- KAS III: located in, HDA PMID:18431481; IEA; ISM
- HSC70-1: located in, HDA PMID:18431481; ISM
- AT1G24807: located in, HDA PMID:18431481; IEA
- MEE32: located in, HDA PMID:18431481; HDA PMID:25293756; IEA; ISM
- RH39: located in, HDA PMID:18431481
- DYW1 (Pentatricopeptide repeat (PPR) superfamily protein): is active in, IBA | located in, IDA PMID:23001034; IEA
- WHY1: located in, IDA PMID:15967440; HDA PMID:18431481; IDA PMID:21911368; IEA; 1 more
- AT4G01150: located in, HDA PMID:18431481; ISM
- AT2G24060: is active in, IBA | located in, HDA PMID:18431481; IDA PMID:27535792; IEA
- AT3G04550: located in, HDA PMID:18431481; IEA; ISM
- PAI2: located in, IDA PMID:7890741; IEA; ISM; ISS PMID:7773017
- Tic62: located in, HDA PMID:18431481
- PnsB1: located in, HDA PMID:18431481; IEA; ISM
- AT3G14390: located in, HDA PMID:25293756; IEA; ISM
- HCF136 (photosystem II stability/assembly factor, chloroplast (HCF136)): is active in, IBA | located in, HDA PMID:18431481; HDA PMID:25293756; ISM
- AT1G69020: located in, HDA PMID:18431481; ISM
- AT2G30695: located in, HDA PMID:18431481; HDA PMID:25293756; ISM
- AT2G40630: located in, HDA PMID:18431481
- petA: located in, HDA PMID:18431481; ISM
- MST1: located in, HDA PMID:18431481; ISM
- AT1G70820: located in, HDA PMID:18431481; HDA PMID:25293756; ISM
- LHCA3: located in, HDA PMID:18431481; ISM
- AT1G31500: located in, IDA PMID:31093672; ISM
- ycf1: located in, HDA PMID:18431481; ISM
- AT2G42770: located in, HDA PMID:18431481
- EMB3129: located in, IDA PMID:29038916; IEA; ISM
- PSBO1: located in, HDA PMID:18431481; HDA PMID:25293756; ISM
- YCF37: located in, HDA PMID:18431481; ISM
- AT-HF: located in, HDA PMID:18431481; HDA PMID:25293756; IEA; ISM; 1 more
- GAPC1: located in, HDA PMID:18431481
- AAC1: located in, HDA PMID:18431481
- CPN60A: located in, HDA PMID:18431481; HDA PMID:25293756; IDA PMID:33326777; IDA PMID:7629128; 3 more
- APG2: located in, HDA PMID:18431481; ISM
- FER4: located in, HDA PMID:18431481; IEA; ISM; ISS PMID:11672431
- CP31B: located in, HDA PMID:18431481; HDA PMID:25293756; IEA; ISM
- YLMG1-2 (YGGT family protein): located in, HDA PMID:18431481; ISM
- WIN1 (HOPW1-1-interacting 1): located in, HDA PMID:18431481; IDA PMID:23321422; HDA PMID:25293756; IEA; 1 more
- DPE1: located in, HDA PMID:18431481; HDA PMID:25293756; IEA; ISM
- TRA2: located in, HDA PMID:18431481; HDA PMID:25293756; IDA PMID:32564178; ISM
- DBE1: located in, HDA PMID:18431481; IEA; ISM
- AOAT2: located in, HDA PMID:18431481
- AT2G02590: located in, HDA PMID:18431481; ISM
- TSB1: located in, HDA PMID:18431481; HDA PMID:25293756; IEA; ISM; 1 more
- SYCO ARATH (Cysteinyl-tRNA synthetase, class Ia family protein): is active in, IBA | located in, IDA PMID:10824085; IDA PMID:16251277; HDA PMID:18431481; HDA PMID:25293756; 2 more
- PYD1: located in, HDA PMID:18431481; HDA PMID:25293756; IEA
- ADC1: located in, IDA PMID:28109885; IEA; ISM
- AT4G13200: located in, HDA PMID:18431481; IDA PMID:30976809; ISM
- JR1: located in, HDA PMID:18431481
- AOX1A: located in, IDA PMID:34367216
- MSRB2: located in, IDA PMID:15923321; TAS PMID:17031545; HDA PMID:18431481; HDA PMID:25293756; 2 more
- PnsL3: is active in, IBA | located in, HDA PMID:18431481; ISM
- WTF1: is active in, IBA | located in, IDA PMID:19251672; IEA
- SK2: is active in, IBA | located in, TAS PMID:19057671; IEA; ISM
- AT3G08840: located in, HDA PMID:18431481
- AT5G65620: located in, HDA PMID:18431481; HDA PMID:25293756
- emb1473: located in, HDA PMID:18431481; IEA; ISM
- EMB3108: is active in, IBA | located in, HDA PMID:18431481; IDA PMID:35783976
- psbE: located in, HDA PMID:18431481; ISM
- SBPASE: located in, HDA PMID:18431481; HDA PMID:25293756; IEA; ISM
- TOC75-III: located in, HDA PMID:18431481; ISM
- AT4G01310: located in, HDA PMID:18431481; IEA; ISM
- NOL: located in, HDA PMID:18431481; ISM
- AT3G29240 (PPR containing protein (DUF179)): located in, HDA PMID:18431481
- CP12-1: is active in, IBA | located in, HDA PMID:18431481; IDA PMID:20399532; IEA; ISM
- HCF164: located in, HDA PMID:18431481
- AT4G26670: located in, HDA PMID:18431481; IDA PMID:34064964
- AT5G63040: located in, HDA PMID:18431481; ISM
- SCAR4: located in, HDA PMID:18431481
- ISPF: located in, HDA PMID:18431481; HDA PMID:25293756; ISM
- TCTP: located in, HDA PMID:18431481
- RPL4: located in, HDA PMID:18431481; IEA; ISM
- ISPD: located in, HDA PMID:18431481
- RIF10: located in, HDA PMID:18431481; HDA PMID:25293756; IEA; ISM
- AT1G26220: located in, HDA PMID:18431481; IDA PMID:31698875; IDA PMID:32633465; IEA; 1 more
- PSAO: located in, HDA PMID:18431481
- DUT1: located in, IDA PMID:35861422
- GSTF9: located in, HDA PMID:18431481
- PYRB: located in, HDA PMID:18431481; HDA PMID:25293756; IEA; ISM
- AT3G58140: located in, IDA PMID:16251277; HDA PMID:18431481; HDA PMID:25293756; ISM
- PGK1: located in, HDA PMID:18431481; HDA PMID:25293756; IDA PMID:28951489; IEA; 1 more
- SLP1: located in, IDA PMID:21976480; IEA; ISM
- PSB28: located in, HDA PMID:18431481; HDA PMID:25293756; ISM
- AT4G09620: located in, HDA PMID:18431481; IDA PMID:21464319
- PTAC4: located in, HDA PMID:18431481; ISM
- AT2G40400: located in, IDA PMID:25036828; ISM
- AT5G65250 (uncharacterized protein): located in, IDA PMID:39921382; ISM
- ASP5: located in, HDA PMID:18431481; HDA PMID:25293756; IDA PMID:7766905; IEA; 1 more
- GLX2-4: located in, HDA PMID:18431481; HDA PMID:25293756; IEA; ISM
- AT5G44520: located in, HDA PMID:18431481; IEA; ISM
- AT1G04420: located in, HDA PMID:18431481; HDA PMID:25293756; ISM
- IPMI1: located in, HDA PMID:25293756; ISM
- AT3G43520: located in, HDA PMID:18431481
- AT3G53470 (2,3-bisphosphoglycerate-independent phosphoglycerate mutase): located in, HDA PMID:18431481
- HCF106: located in, HDA PMID:18431481; IDA PMID:27744298
- AT3G59040: is active in, IBA | located in, IDA PMID:31174473; ISM
- AT3G10060: located in, HDA PMID:18431481; ISM
- PIP: is active in, IBA | located in, HDA PMID:18431481; IDA PMID:34460901; ISM
- RIBA2: is active in, IBA | located in, HDA PMID:18431481; IDA PMID:23203051; IEA
- DJ1C: located in, HDA PMID:18431481; IDA PMID:20406884; IEA; ISM
- GOX2: located in, HDA PMID:18431481
- AT4G07990: located in, IDA PMID:36041347
- CLPP5: located in, HDA PMID:18431481; HDA PMID:25293756; ISM
- AT1G78060: located in, HDA PMID:18431481; ISM
- TT5 (Chalcone-flavanone isomerase family protein): located in, HDA PMID:25293756; ISM
- rps15: located in, HDA PMID:18431481; HDA PMID:20061580; IEA; ISM
- KEA2: is active in, IBA | located in, HDA PMID:18431481; ISM
- AT5G39560: located in, HDA PMID:18431481
- PSI-P: located in, HDA PMID:18431481; ISM
- AT3G56140: located in, HDA PMID:18431481; ISM
- AT5G08340: is active in, IBA | located in, IDA PMID:18713732; IEA
- AOC1: located in, HDA PMID:18431481; IEA; ISM
- AT2G44040: located in, HDA PMID:18431481; IEA; ISM
- MAP1B: located in, TAS PMID:15681659; IEA
- ATCS: located in, HDA PMID:18431481
- DHS1: located in, TAS PMID:12177500; TAS PMID:1681544; IEA; ISM
- AT1G74470: located in, HDA PMID:18431481
- CAB1: located in, HDA PMID:18431481; ISM
- ftsh9: located in, IDA PMID:14630971; HDA PMID:18431481; IEA; ISM
- ADT2: is active in, IBA | located in, IDA PMID:19136569; IEA; ISM
- AAE14: located in, IDA PMID:18208520
- PTF1 (plastid transcription factor 1): located in, IDA PMID:11161017; IEA
- THIC: is active in, IBA | located in, IDA PMID:18332905; HDA PMID:18431481; ISM
- PRXQ: located in, HDA PMID:18431481; HDA PMID:25293756; ISM
- AT5G61560: located in, HDA PMID:18431481
- SIGE: is active in, IBA | located in, ISS; IEA; ISM
- CLPR1 (CLP protease proteolytic subunit 1): located in, HDA PMID:18431481; HDA PMID:25293756; ISM
- AT4G38225: located in, HDA PMID:18431481; ISM
- AOX1B: located in, IDA PMID:34367216
- APX5: is active in, IBA | located in, IDA PMID:29877633
- AT2G01250: located in, HDA PMID:18431481
- EMB2761 (threonyl-tRNA synthetase, putative / threonine-tRNA ligase): located in, IDA PMID:16251277; HDA PMID:18431481; IEA; ISM
- AT2G43090 (Aconitase/3-isopropylmalate dehydratase protein): located in, HDA PMID:18431481; HDA PMID:25293756; ISM
- FHY1: is active in, IBA | located in, HDA PMID:18431481; IDA PMID:22002057; IDA PMID:27490826
- NdhO: located in, HDA PMID:18431481; ISM
- AT1G68260: is active in, IBA | located in, IDA PMID:24214063; IEA; ISM
- AT3G55760: located in, HDA PMID:18431481
- AT5G58330: located in, HDA PMID:18431481; HDA PMID:25293756; IEA; ISM
- FOLT1: located in, IDA PMID:16055441
- AT1G56345: located in, IDA PMID:35269820; ISM
- AT3G13740: located in, IDA PMID:25724636
- ZDS: located in, HDA PMID:18431481; IEA; ISM
- DXPS1: is active in, IBA | located in, IDA PMID:23154062; ISM
- AT3G20160: located in, IDA PMID:23729351; ISM
- OEP16-3: located in, HDA PMID:18431481
- SAL1: is active in, IDA PMID:35127814 | located in, IDA PMID:20053710; HDA PMID:25293756
- CLC-F: is active in, IBA | located in, IDA PMID:16115625; IEA
- RBCS1A: located in, HDA PMID:18431481; HDA PMID:25293756; IEA; ISM
- AT3G13120: located in, HDA PMID:18431481; IEA; ISM
- AT5G22620: located in, IDA PMID:21365755; IEA; ISM
- GLN1;5: located in, HDA PMID:18431481
- GATB: located in, HDA PMID:18431481; HDA PMID:25293756; IEA
- OVA5: located in, IDA PMID:16251277; HDA PMID:18431481; IEA; ISM
- TRXF2: is active in, IBA | located in, HDA PMID:18431481; HDA PMID:25293756; ISM
- CAB3: located in, HDA PMID:18431481; ISM
- AT5G02370: located in, HDA PMID:18431481
- QPT (quinolinate phoshoribosyltransferase): is active in, IBA | located in, IDA PMID:16698895; HDA PMID:18431481; IEA; ISM
- EMB25: located in, HDA PMID:18431481; IDA PMID:22106293; IDA PMID:26147377; IEA
- HDR: located in, HDA PMID:18431481
- AAE15: located in, HDA PMID:18431481; IEA; ISM
- ADT5: is active in, IBA | located in, IDA PMID:19136569; IEA; ISM
- ATPQ: located in, HDA PMID:18431481
- AT3G58610: located in, HDA PMID:18431481; HDA PMID:25293756; IEA; ISM
- GOX1: located in, HDA PMID:18431481
- AT3G58830: located in, IDA PMID:27541283; IDA PMID:27614107; IDA PMID:29476828; IEA; 1 more
- DRT100: located in, ISS PMID:1518832
- AT4G10000: located in, HDA PMID:18431481; ISM
- MSP2: located in, HDA PMID:18431481
- BOU (Mitochondrial substrate carrier family protein): located in, HDA PMID:18431481
- ndhD: located in, HDA PMID:18431481; ISM
- GB2: located in, HDA PMID:18431481
- AT1G19740: located in, HDA PMID:18431481; IDA PMID:31701529; ISM
- AT2G42975: located in, HDA PMID:18431481
- LSF1: is active in, IBA | located in, HDA PMID:18431481; IDA PMID:20018601; IEA
- PnsL4: located in, HDA PMID:18431481; IEA; ISM
- ACA11: located in, HDA PMID:18431481
- RPE: located in, HDA PMID:18431481; HDA PMID:25293756; ISM
- GSTF8: located in, HDA PMID:18431481; HDA PMID:25293756; IEA; ISM; 1 more
- ATHM2: located in, HDA PMID:18431481; HDA PMID:25293756; ISM
- Cpn60beta2: located in, HDA PMID:18431481; HDA PMID:25293756; ISM
- UPM1: located in, IDA PMID:9006913; IEA; ISM
- ROC4: located in, HDA PMID:18431481; HDA PMID:25293756; ISM
- COR413IM1: located in, HDA PMID:18431481; ISM
- petB: located in, HDA PMID:18431481; ISM
- AT1G73860: located in, HDA PMID:25293756
- PREP2: is active in, IBA | located in, IDA PMID:15827031; HDA PMID:18431481; HDA PMID:25293756; IEA
- NdhN: located in, HDA PMID:18431481
- VHA-A: located in, HDA PMID:18431481
- LHCB6: located in, HDA PMID:18431481; ISM
- NPC2: located in, IDA PMID:29655284
- AT5G64380: located in, HDA PMID:18431481; ISM
- APO1: located in, IDA PMID:15494558; IEA
- AT3G26070 (Plastid-lipid associated protein PAP / fibrillin family protein): located in, HDA PMID:18431481; ISM
- FAD8: located in, ISM; ISS PMID:7846164
- CXIP1: located in, IDA PMID:16829529; HDA PMID:18431481; HDA PMID:25293756; IEA; 1 more
- c-NAD-MDH1: located in, HDA PMID:18431481
- ARC6 (Chaperone DnaJ-domain superfamily protein): located in, IDA PMID:15928083; HDA PMID:18431481; ISM
- AT1G01970: is active in, IBA | located in, IDA PMID:37096684
- ABCG7: located in, HDA PMID:18431481
- AT4G16060: located in, HDA PMID:18431481; HDA PMID:25293756; ISM
- ACS: located in, HDA PMID:18431481; IEA; ISM
- GYRB1: located in, IDA PMID:15136745; IEA; ISM
- ALATS: is active in, IBA | located in, IDA PMID:16251277; HDA PMID:25293756; ISM
- LHB1B2: located in, HDA PMID:18431481; ISM
- OTP87: located in, IDA PMID:21504904; IEA; ISM
- AOX2: located in, IDA PMID:34367216
- OASB: located in, HDA PMID:18431481; HDA PMID:25293756; ISM
- PTAC16: is active in, IBA | located in, HDA PMID:18431481; ISM
- APG3: is active in, IBA | located in, IDA PMID:17450416; IEA; ISM
- CLA1 (Deoxyxylulose-5-phosphate synthase): is active in, IBA | located in, HDA PMID:18431481; ISM
- AT1G55140: located in, IDA PMID:25724636; ISM
- psbH: located in, HDA PMID:18431481; ISM
- rpl22: located in, HDA PMID:18431481; IEA; ISM
- AT5G52780: located in, HDA PMID:18431481; ISM
- AT5G15700: located in, TAS PMID:18567673; IEA; ISM
- AT4G24810: located in, HDA PMID:18431481
- DEG8: is active in, IBA | located in, HDA PMID:18431481
- AT5G06210 (RNA binding (RRM/RBD/RNP motifs) family protein): is active in, IBA | located in, IDA PMID:24413693; IEA; ISM
- AT2G37220: located in, HDA PMID:18431481; HDA PMID:25293756; IEA; ISM
- HCF243: located in, IDA PMID:21862668
- EMB2219: is active in, IBA | located in, IDA PMID:21464319; IEA
- AT3G19480: located in, HDA PMID:18431481; IEA; ISM
- AT1G32730: located in, IDA PMID:36847120; ISM
- PDE345: located in, HDA PMID:18431481; HDA PMID:25293756; ISM; ISS PMID:10725559
- GYRA (DNA GYRASE A): located in, HDA PMID:18431481; IEA; ISM
- TAP38: located in, HDA PMID:18431481; ISM
- LQY1: is active in, IBA | located in, HDA PMID:18431481; IEA; ISM
- DEG1: located in, HDA PMID:18431481; HDA PMID:25293756
- RSH3: located in, IDA PMID:18535838; ISM; IEA | is active in, IBA
- HGL1: located in, HDA PMID:18431481
- AAE3: located in, HDA PMID:18431481
- AT5G03390 (hypothetical protein (DUF295)): located in, HDA PMID:18431481
- CHL-CPN10: is active in, IBA | located in, HDA PMID:18431481; HDA PMID:25293756; ISM
- ycf2: is active in, IBA | located in, TAS PMID:10574454; HDA PMID:18431481; ISM
- AT1G15140: located in, HDA PMID:18431481; HDA PMID:25293756; ISM
- ACHT3: is active in, IBA | located in, IDA PMID:19109414; IEA
- CP12-3: is active in, IBA | located in, IDA PMID:20399532; IEA; ISM
- TFL2: located in, IDA PMID:23203051
- GPX7: located in, IDA PMID:28102911; IEA; ISM; ISS PMID:14617062
- EMB2369: located in, IDA PMID:16251277; HDA PMID:18431481; HDA PMID:25293756; IEA
- AT2G17580: located in, HDA PMID:18431481
- AT1G57770: located in, HDA PMID:18431481; ISM
- EMB1467: located in, HDA PMID:18431481
- CCB4: is active in, IBA | located in, HDA PMID:18431481; IDA PMID:18593701; ISM
- AT3G32040: located in, IDA PMID:23729351; IEA; ISM
- AT2G42130: located in, HDA PMID:18431481; ISM
- ALB3: located in, IDA PMID:9165749; ISM
- RP1: located in, IDA PMID:17996018; HDA PMID:18431481; IEA; ISM
- CAO: located in, HDA PMID:18431481; IDA PMID:9878634; ISM
- PHT2;1 (phosphate transporter 2;1): located in, HDA PMID:18431481; ISM
- NCED4: located in, HDA PMID:18431481; ISM
- DiT1: located in, HDA PMID:18431481; ISM
- TIC110: located in, IDA PMID:15659100; HDA PMID:18431481; ISM
- ABCI14 (trigalactosyldiacylglycerol 1): located in, HDA PMID:18431481; ISM
- LSMT-L: is active in, IBA | located in, HDA PMID:18431481; IEA; ISM
- AT1G71810: located in, HDA PMID:18431481; ISM
- AT2G43945: located in, HDA PMID:18431481; HDA PMID:25293756; ISM
- ZCF61: located in, IDA PMID:27799549
- rpl20: located in, HDA PMID:18431481; IEA; ISM
- LAP2: located in, HDA PMID:18431481; HDA PMID:25293756; IEA; ISM
- ndhJ: located in, HDA PMID:18431481; ISM
- AAT: located in, HDA PMID:18431481; IEA; ISM
- AT3G24190: located in, HDA PMID:18431481
- CRR4: is active in, IBA | located in, IDA PMID:23001034; IEA; ISM; ISS PMID:15662426
- FSD2 (Fe superoxide dismutase 2): located in, HDA PMID:18431481; IDA PMID:18996978; IEA; ISM
- GPX6: located in, HDA PMID:18431481; HDA PMID:25293756
- SVR7: located in, HDA PMID:18431481; IDA PMID:20935174; HDA PMID:25293756; IEA; 1 more
- AT4G28030: is active in, IBA | located in, HDA PMID:18431481; IDA PMID:32633465; IEA; ISM
- AT4G13590: is active in, IBA | located in, HDA PMID:18431481; ISM
- AT5G42310: is active in, IBA | located in, HDA PMID:18431481; IDA PMID:30962391; IEA; ISM
- DG1 (Tetratricopeptide repeat (TPR)-like superfamily protein): is active in, IBA | located in, IDA PMID:18400937; IEA; ISM
- AT5G45520: located in, HDA PMID:18431481
- AT2G37690: located in, HDA PMID:18431481; ISM
- AKINBETA1 (5'-AMP-activated protein kinase beta-2 subunit protein): is active in, IBA | located in, IDA PMID:30003611; IEA
- rpoA: located in, TAS PMID:10574454; HDA PMID:18431481; IEA; ISM
- MOD1: located in, HDA PMID:18431481; HDA PMID:25293756; IDA PMID:32245791; IEA; 1 more
- MIND: located in, IDA PMID:10801439; IDA PMID:15126639; HDA PMID:18431481; ISM
- OHP2: located in, HDA PMID:18431481; ISM
- petD: located in, HDA PMID:18431481; ISM
- AT2G31810: located in, HDA PMID:18431481; IDA PMID:28388946; IEA; ISM
- AT5G19150: located in, IDA PMID:24599492; IEA; ISM
- emb2737: located in, HDA PMID:18431481
- AT3G59780: located in, HDA PMID:18431481; ISM
- AT5G10920: located in, HDA PMID:18431481; HDA PMID:25293756; IEA; ISM
- NARA5: located in, IDA PMID:19587101; ISM
- STN7: is active in, IBA | located in, IDA PMID:15729347; HDA PMID:18431481; ISM
- SCO2: is active in, IBA | located in, IDA PMID:18209955; ISM
- AT5G02940 (ion channel POLLUX-like protein, putative (DUF1012)): located in, HDA PMID:18431481
- MPPBETA: located in, HDA PMID:18431481
- CRR41: located in, HDA PMID:18431481; IEA; ISM
- ABCB29: located in, HDA PMID:18431481; ISM
- AT5G45410: located in, IDA PMID:29877165; ISM
- Cpn60alpha2: located in, IDA PMID:28961247; IEA; ISM
- APK4: located in, IDA PMID:19304933; IEA; ISM
- AT1G74070: located in, HDA PMID:18431481; ISM
- AT3G49560 (Mitochondrial import inner membrane translocase subunit Tim17/Tim22/Tim23 family protein): located in, IDA PMID:17098851; HDA PMID:18431481; IDA PMID:34064964
- HEMB1: located in, HDA PMID:18431481; HDA PMID:25293756; IEA; ISM
- TIM: located in, HDA PMID:18431481; IDA PMID:20097871; HDA PMID:25293756; IEA; 1 more
- AT2G47390: located in, HDA PMID:18431481; HDA PMID:25293756; ISM
- AT1G74640: located in, HDA PMID:18431481; ISM
- ACDO1: located in, HDA PMID:18431481; IDA PMID:22447966; IEA
- ABCI12: located in, HDA PMID:18431481; IEA; ISM
- FIB4: located in, HDA PMID:18431481; ISM
- HDH (histidinol dehydrogenase): located in, HDA PMID:18431481; IEA; ISM
- AT2G38550: located in, HDA PMID:18431481; ISM
- AT3G18500: is active in, IBA | located in, IDA PMID:31093672
- PSAG (photosystem I subunit G): located in, HDA PMID:18431481; ISM
- PSB29: located in, IDA PMID:15516501; HDA PMID:18431481; ISM
- AT4G21445: located in, HDA PMID:18431481
- DEG5: located in, HDA PMID:18431481
- LIN2: located in, HDA PMID:18431481; HDA PMID:25293756; IEA; ISM
- AT1G21540: located in, IDA PMID:34942034; ISM
- AT3G28460: located in, IDA PMID:34015128
- PSB27 (photosystem II family protein): located in, HDA PMID:18431481; HDA PMID:25293756; ISM
- TBL15: located in, HDA PMID:18431481
- RPL15 (ribosomal protein L15): located in, HDA PMID:18431481; IEA; ISM
- NdhS: located in, HDA PMID:18431481; ISM
- Cpn60beta3: located in, HDA PMID:18431481; HDA PMID:25293756; IEA; ISM
- LHCA4 (light-harvesting chlorophyll-protein complex I subunit A4): located in, HDA PMID:18431481; ISM
- AT2G30930: located in, HDA PMID:18431481
- AT1G51440: located in, IDA PMID:19527719; IEA
- NUDX27: is active in, IBA | located in, IDA PMID:18815383; IEA; ISM
- DFL2: located in, HDA PMID:18431481
- PUR4: located in, HDA PMID:18431481; IDA PMID:18441219; HDA PMID:25293756; IEA; 1 more
- OTP84: located in, IDA PMID:19934379; IEA; ISM
- AT3G08920: located in, HDA PMID:18431481; ISM
- ATPC1: located in, IDA PMID:1826905; HDA PMID:18431481; HDA PMID:25293756; ISM
- AT1G29880: located in, HDA PMID:25293756
- PKp3: located in, HDA PMID:18431481; ISM
- AT3G09580: located in, HDA PMID:18431481; ISM
- CDS5: located in, HDA PMID:18431481; ISM
- CCH: located in, HDA PMID:18431481
- ORG1: located in, IDA PMID:33922967; IEA
- CRSH: is active in, IBA | located in, IDA PMID:18535838; IEA; ISM
- AT1G48860 (RNA 3'-terminal phosphate cyclase/enolpyruvate transferase, alpha/beta): located in, HDA PMID:18431481; HDA PMID:25293756; TAS PMID:3481024; IEA; 1 more
- AT4G30690: is active in, IBA | located in, HDA PMID:18431481; IDA PMID:27535792; IEA
- CDSP32: located in, HDA PMID:18431481; ISM
- CRR3: located in, IDA PMID:17041026; ISM
- AT3G10350: located in, HDA PMID:18431481; ISM
- TY1: located in, IDA PMID:15531707; ISM
- DXR: located in, IDA PMID:12177470; HDA PMID:18431481; HDA PMID:25293756; ISM
- AT3G28450: located in, HDA PMID:18431481; ISM
- AT5G24490: located in, HDA PMID:18431481; ISM
- cpHsc70-2: is active in, IBA | located in, HDA PMID:18431481; HDA PMID:25293756; ISM
- PAP2: colocalizes with, IPI with MORF9 PMID:28478183; IPI with RIP1 PMID:28478183 | located in, IDA PMID:22269069
- D-CDES: located in, HDA PMID:18431481
- OTC: located in, HDA PMID:18431481; HDA PMID:25293756; IEA; ISM
- AT1G77930 (Chaperone DnaJ-domain superfamily protein): located in, IDA PMID:23894646; ISM
- CDC25: located in, HDA PMID:18431481
- AT2G20670: located in, HDA PMID:18431481
- AT1G64510: located in, HDA PMID:18431481; IEA; ISM
- SIGC: is active in, IBA | located in, IDA PMID:10555304; IDA PMID:9405719; IEA; ISM
- IIL1: located in, HDA PMID:18431481; HDA PMID:25293756; ISM
- LON4 (lon protease 4): located in, IDA PMID:17478548
- VAR1: located in, IDA PMID:14630971; HDA PMID:18431481; ISM
- AT1G24330: located in, HDA PMID:18431481
- AT5G14590: located in, HDA PMID:18431481; IEA; ISM
- AT2G19740: located in, HDA PMID:18431481
- emb1997: located in, IDA PMID:14745019; IEA
- CRR6: is active in, IBA | located in, HDA PMID:18431481; IEA; ISM
- RPL27: located in, HDA PMID:18431481; IEA; ISM
- APS2: located in, NAS PMID:10806350; IDA PMID:21365755; IEA; ISM
- AT1G26090: is active in, IBA | located in, HDA PMID:18431481; IDA PMID:37100288; IEA
- TUB9: located in, HDA PMID:18431481
- AT5G24650: located in, IDA PMID:17098851; HDA PMID:18431481; IDA PMID:34064964
- APG10: located in, HDA PMID:18431481; TAS PMID:9747713; IEA; ISM
- NPQ1: located in, HDA PMID:18431481; ISM
- AT1G51320: located in, HDA PMID:18431481
- AT5G05220: located in, IDA PMID:21443605; ISM
- THI1: located in, IDA PMID:11575719; HDA PMID:18431481; HDA PMID:25293756; IEA; 1 more
- PARC6: located in, IDA PMID:19564892; ISM
- atpB: located in, HDA PMID:18431481; HDA PMID:25293756; ISM
- LOX6: is active in, IDA PMID:34638573 | located in, IEA; ISM
- AT3G57810: located in, IDA PMID:21365755
- ATR2: located in, ISM; ISS PMID:9235908
- ATNTT2: located in, HDA PMID:18431481
- AT5G16660: located in, HDA PMID:18431481; ISM
